# sperm midpiece

Organism: Homo sapiens
Source: Gene Ontology annotations
Aspect: cellular component
Evidence codes: IBA biological aspect of ancestor; IDA direct assay; IEA electronic annotation; IMP mutant phenotype; ISS sequence or structural similarity

The highly organized segment of the sperm flagellum which begins at the connecting piece and is characterized by the presence of 9 outer dense fibers (ODFs) that lie outside each of the 9 outer axonemal microtubule doublets and by a sheath of mitochondria that encloses the ODFs and the axoneme; the midpiece terminates about one-fourth of the way down the sperm flagellum at the annulus, which marks the beginning of the principal piece.

Genes annotated directly (31):
- IL4I1 (interleukin 4 induced 1): located in, IDA PMID:25767141
- CFAP69 (cilia and flagella associated protein 69): is active in, IBA | located in, IDA PMID:29606301; IDA PMID:30415212
- CCDC34 (coiled-coil domain containing 34): located in, IDA; IDA PMID:34348960; IEA
- CFAP65 (cilia and flagella associated protein 65): located in, IDA PMID:31413122; IDA PMID:33472045
- CD52 (CD52 molecule): is active in, IBA
- NME8 (NME/NM23 family member 8): located in, IDA PMID:11737268
- DEFB1 (defensin beta 1): located in, IDA PMID:25122636
- CFAP58 (cilia and flagella associated protein 58): located in, IMP (part of sperm) PMID:32791035; IEA
- MT-RNR2 (mitochondrially encoded 16S RNA): located in, IDA PMID:20542501; IDA PMID:30920769
- PTCHD3 (patched domain containing 3 (gene/pseudogene)): located in, IDA PMID:17904097; IEA
- SPEF2 (sperm flagellar and cilia associated 2): is active in, IBA | part of, ISS
- TACR3 (tachykinin receptor 3): is active in, IBA | located in, IDA PMID:17437961; IEA
- ADGB (androglobin): is active in, IBA | located in, IEA
- CETN2 (centrin 2): located in, IDA; IEA
- SPATA19 (spermatogenesis associated 19): is active in, IBA | located in, ISS; IEA
- PRKACA (protein kinase cAMP-activated catalytic subunit alpha): located in, IDA PMID:10906071
- ATP1A4 (ATPase Na+/K+ transporting subunit alpha 4): located in, IDA (part of sperm) PMID:16861705
- FSIP2 (fibrous sheath interacting protein 2): located in, IDA PMID:30745215
- AKAP4 (A-kinase anchoring protein 4): located in, IDA PMID:30745215
- PACRG (parkin coregulated): located in, IDA; IEA
- HSPD1 (heat shock protein family D (Hsp60) member 1): located in, IMP (part of sperm) PMID:32791035
- TACR1 (tachykinin receptor 1): is active in, IBA | located in, IDA PMID:17437961; IEA
- CCR6 (C-C motif chemokine receptor 6): located in, IDA PMID:23765988
- CETN1 (centrin 1): located in, IDA; IEA
- PCDH11Y (protocadherin 11 Y-linked): located in, IDA PMID:28241900
- GK2 (glycerol kinase 2): located in, IDA PMID:28852571
- TACR2 (tachykinin receptor 2): is active in, IBA | located in, IDA PMID:17437961
- CFAP52 (cilia and flagella associated protein 52): is active in, IEA
- LRRC46 (leucine rich repeat containing 46): is active in, IEA
- AKAP3 (A-kinase anchoring protein 3): located in, IDA PMID:30745215
- TLE6 (TLE family member 6, subcortical maternal complex member): part of, ISS

Genes annotated directly: located in, IDA (23):
UNC119B, WDR19, PMFBP1, ENKUR, DNAH17, TEKT2, DNAH7, CNBD2, TEKT3, CFAP251, DNALI1, ODAD1, SPAG6, CATSPER3, CATSPERZ, SPATA7, DRC4, SAXO1, DNHD1, CATSPERE, DNAH8, DNAJB13, CFAP45

Genes annotated directly: located in, ISS; IEA (11):
ATG16L1, HYAL3, LYZL6, MROH2B, NHERF1, RAP1A, SLC26A3, SPATA33, SPMIP6, TBC1D21, TOMM20

Genes annotated directly: located in, IEA (11):
- CALM1 (calmodulin 1)
- CALM2 (calmodulin 2)
- CALM3 (calmodulin 3)
- GABARAP (GABA type A receptor-associated protein)
- IFT172 (intraflagellar transport 172)
- IFT27 (intraflagellar transport 27)
- IFT81 (intraflagellar transport 81)
- PPP3R2 (protein phosphatase 3 regulatory subunit B, beta)
- RHO (rhodopsin)
- SQSTM1 (sequestosome 1)
- VPS13A (vacuolar protein sorting 13 homolog A)

Genes annotated directly: located in, ISS (7):
- SLC26A6 (solute carrier family 26 member 6)
- ODF2 (outer dense fiber of sperm tails 2)
- VDAC2 (voltage dependent anion channel 2)
- TCP11 (t-complex 11)
- GARIN2 (golgi associated RAB2 interactor family member 2)
- MYCBPAP (MYCBP associated protein)
- CCDC172 (coiled-coil domain containing 172)

Further genes annotated to more specific terms (3):
AK2 HSP90AA1 IRGC

Identifier: GO:0097225
Parent terms: is a cellular anatomical structure; part of sperm flagellum
Child terms with annotated genes: sperm mitochondrial sheath (6)
